Organism: Homo sapiens
Source: Gene Ontology annotations
Aspect: molecular function
Evidence codes: IBA biological aspect of ancestor; IDA direct assay; IEA electronic annotation; IMP mutant phenotype; IPI physical interaction; ISS sequence or structural similarity

Genes annotated directly (15):
- SHFL (shiftless antiviral inhibitor of ribosomal frameshifting): enables, IDA PMID:30682371; IBA
- RBM24 (RNA binding motif protein 24): enables, IDA PMID:29358667
- DHX9 (DExH-box helicase 9): enables, IDA PMID:11402034; IDA PMID:9162007
- NOVA1 (NOVA alternative splicing regulator 1): enables, IDA PMID:10811881; ISS; IEA
- LIN28A (lin-28 RNA binding posttranscriptional regulator A): enables, ISS; IEA
- LARP6 (La ribonucleoprotein 6, translational regulator): enables, IDA PMID:22190748
- NOVA2 (NOVA alternative splicing regulator 2): enables, IDA PMID:10811881; IEA
- ETF1 (eukaryotic translation termination factor 1): enables, IMP PMID:12909007; IBA
- SRSF3 (serine and arginine rich splicing factor 3): enables, IEA
- SSB (small RNA binding exonuclease protection factor La): enables, IMP PMID:9154801
- TYMS (thymidylate synthetase): enables, IDA (has input TYMS) PMID:1924359
- FMR1 (fragile X messenger ribonucleoprotein 1): enables, IDA PMID:12927206; IDA PMID:23235829
- DHFR (dihydrofolate reductase): enables, IDA (has input DHFR) PMID:8490020
- L1TD1 (LINE1 type transposase domain containing 1): enables, ISS
- SRSF4 (serine and arginine rich splicing factor 4): enables, IEA

Complexes and other annotated entities (4):
- CRD-mediated mRNA stability complex: enables, IPI PMID:19029303
- SNIP1/SkIP associated RNA-processing complex: enables, IDA PMID:18794151
- C-to-U editosome complex: enables, IPI PMID:11134005
- mCRD-poly(A)-bridging complex: enables, IPI PMID:11051545

Further genes annotated to more specific terms (295):
MIR1298, MIR490, MIRLET7B, MIR151A, MIR361, MIR302B, MIR1-1, MIR519B, MIR144, MIR486-1, MIR562, MIR483, MIR425, MIR323A, MIR18A, MIR143, MIR181D, MIR126, MIR29A, MIRLET7I, MIR520A, MIR1277, MIR345, MIR17, MIR4632,
MIR204, MIR147A, MIR24-1, MIR138-1, MIR665, MIR544A, MIR93, MIR130A, MIR296, MIR200A, MIR185, MIR342, MIR346, MIR515-1, MIR148A, MIR141, MIRLET7A1, MIR363, MIR21, MIR518C, MIR33A, MIR301B, MIR32, MIR33B, MIR28,
MIR520D, MIR34B, MIR3909, MIR520H, MIR20B, MIR608, MIR384, MIR548C, MIR194-1, MIR302C, MIR127, MIR501, MIR939, MIR129-1, MIR19B1, MIR136, MIR153-1, MIR26A1, MIR455, MIR454, MIR30C1, MIR224, MIR588, MIR22, MIR27A,
MIR708, MIR572, MIR23A, MIR135B, MIR517A, MIRLET7F1, MIR191, MIR96, MIR335, MIR448, MIR590, MIR133B, MIR487B, MIR188, MIR378A, MIR210, MIR16-1, MIR150, MIR221, MIR196A1, MIR337, MIR105-1, MIR650, MIR365A, MIR132,
MIR30B, MIR302E, MIR526A1, MIR329-1, MIR205, MIR509-1, MIRLET7C, MIR101-1, MIR187, MIR625, MIR374B, MIR27B, MIR200C, MIR130B, MIR182, MIR10B, MIR519E, MIR4286, MIR657, MIR1246, MIR4686, MIR19A, MIR155, MIR659, MIR379,
MIR106B, MIR518B, MIR125A, MIR99A, MIRLET7G, MIR195, MIR1207, MIR491, MIR675, MIR935, MIR9-1, MIR920, MIR133A1, MIR181B1, MIR1908, MIR499A, MIR199B, MIR134, MIR519A1, MIR340, MIR26B, MIR145, MIR15A, MIR767, MIR34C,
MIR520B, MIR885, MIR10A, MIR654, MIR573, MIR449A, MIR517C, MIR339, MIR3619, MIR338, MIR383, MIR451A, MIR181A2, MIR758, MIR219A1, MIR299, MIR607, MIR98, MIR103B1, MIR376C, MIR362, MIR892B, MIR146A, MIR424, MIR199A1,
MIR192, MIR25, MIR661, MIR373, MIR663A, MIR520C, MIR514A1, MIR2355, MIR1224, MIR505, MIR374A, MIR34A, MIR1181, MIR181C, MIR508, MIR429, MIR208A, MIR873, MIR30A, MIR3173, MIR638, MIR328, MIR203A, MIR409, MIR330,
MIR4691, MIR520E, MIR497, MIR183, MIR92B, MIR99B, MIR20A, MIR640, MIR142, MIR503, MIR103A1, PTENP1-AS, MIR149, MIR876, MIR202, MIR519D, MIR543, MIR769, MIR215, MIR3148, MIR193A, MIR410, MIR186, MIR298, MIR326,
MIR1260B, MIR371A, MIR301A, MIR137, MIR223, MIRLET7E, MIR214, MIR5588, MIR511, MIR582, MIR302A, MIR551A, MIR518A1, MIR372, MIR190B, MIR320A, MIR200B, MIR100, MIR3661, MIR125B1, MIR139, MIR218-1, MIR146B, MIR208B, MIR206,
MIR877, MIR495, MIR4516, MIR494, MIR135A1, MIR148B, MIR29B1, MIR552, MIR30E, MIR498, MIR128-1, MIR30C2, MIR874, MIR548P, MIR154, MIR106A, MIR488, MIR613, MIR18B, MIR423, MIR212, MIR506, MIR6086, MIR31, MIR655,
MIR29C, MIR1271, MIR211, MIR217, MIR492, MIR152, MIR411, MIR644A, MIR222, MIR140, MIR548D1, MIR493, MIR107, MIR485, MIR302D, MIR639, MIR30D, MIR92A1, MIR15B, MIR193B

GO term: sequence-specific mRNA binding
Binding to messenger RNA (mRNA) of a specific nucleotide composition or a specific sequence motif.
Identifier: GO:1990825
Parent terms: is a mRNA binding
Child terms with annotated genes: mRNA base-pairing post-transcriptional repressor activity (295)
